adermatoglyphia
Homo sapiens, Alliance of Genome Resources disease annotations

A skin disease characterized by lack of epidermal ridges on the fingers, toes, palms and soles that has material basis in heterozygous mutation in the SMARCAD1 gene on chromosome 4q22.3.

Identifier: DOID:0111357
Synonyms: absence of fingerprints; ADERM; ADG; congenital absence of fingerprints; immigration delay disease; isolated congenital adermatoglyphia
Parent terms: is a autosomal dominant disease; is a Genetic Skin Diseases
Evidence codes: IAGP association of genotype and phenotype

Associated genes (1):
- SMARCAD1 (SNF2 related chromatin remodeling ATPase with DExD box 1): implicated, IAGP
